Organism: Rattus norvegicus
Source: Rat Genome Database disease ontology annotations
Evidence codes: ISO sequence orthology

Genes annotated directly (1):
- Nlrp3 (NLR family, pyrin domain containing 3): ISO from ClinVar PMID:11992256

Disease: iritis
Inflammation of the iris characterized by circumcorneal injection, aqueous flare, keratotic precipitates, and constricted and sluggish pupil along with discoloration of the iris.
Identifier: DOID:1406
Synonyms: Iritides
Parent terms: is a anterior uveitis; is a iris disease
